BRF2 (BRF2 general transcription factor IIIB subunit)
Homo sapiens, ChEA3 tissue library, innate immunity

Content: genes co-expressed with the factor in samples of this tissue

Co-expressed genes (300):
C6orf47, MANBAL, MAD2L1BP, LENG1, JMJD4, RPP25L, PSMB4, URGCP, FKBPL, ZNF408, TRAPPC2B, ORMDL2, PDRG1, ACTR1A, PSMC1, UFD1, VMA12, SDHAF2, TMEM208, FASTKD4, TMEM222, C8orf76, POLR2C, AAR2, CIAO2B,
PSMA6, UQCC4, ADRM1, PSMA5, ZC3HC1, MED27, WDR46, PYM1, SAP30BP, C18ORF21, NR2C2AP, NDUFA8, GEMIN8, TRAPPC4, CLIC1, GET3, MUL1, PSMD9, SRP19, BUD13, UBE2J2, CC2D1B, C11orf98, VAV1, JAGN1,
PSMD4, RP3-461F17.3, KEAP1, PSMB3, TRAF2, TTC4, PEF1, FPGS, EGLN2, MIEN1, IAH1, NAPA, EMG1, AC002398.9, UBL5, SLC61A1, COA6, TOM1, GMPPA, BST2, GEMIN7, MPDU1, ARPC4, CCM2, TBC1D25,
E4F1, SERTAD3, SPATA2L, CHMP6, MRPL14, SUGP1, SQOR, IKBKG, BRMS1, SF3B5, NSDHL, EIF6, PPP4C, AP5Z1, BID, OTUB1, CASP4, MRPS18A, PSMA3, SNRPB, NDUFA6, EMP3, EIF2B4, B4GALT7, AC241585.1,
RUBCNL, BIN3, ATG4D, FBXL12, ITPA, NDUFA11, DDX56, TMEM115, DAD1, MOB2, SFR1, ALG5, ATP6V0E1, PSMF1, SNRNP35, SSR2, TEPSIN, LLPH, MAGOH, RAMAC, HTRA2, RHOG, RAE1, DNPEP, CHMP1A,
CHCHD1, SIRT6, SERTAD1, LYPLA2, GPATCH3, PSMA4, PHF5A, RHBDD3, MRPS2, KRTCAP2, RNF185, EDC4, RNF25, JAK3, PSMB7, HPS6, TMED9, PSENEN, TIMM17B, MED10, KXD1, YIPF1, NANS, ZGPAT, STK17A,
SMIM12, ZNF350, CDC26, FBXO7, CHKB, COMMD5, PSMD8, GNG5, RFXANK, UQCRFS1, SNRPC, CHCHD2, ZSWIM3, POLR2J, RP11-234B24.6, CREB3, MRPL47, ABT1, PIR, PTRH2, NFKBIB, TIMM23, SIRT7, SLC52A2, DOHH,
WRAP53, UBE2L3, RILPL2, RELB, SSNA1, RPL26L1, ZNF653, PDCD5, LCMT1, TRAPPC3, CDAN1, PUS3, FADD, COX8A, TEN1, EIF3I, POLR1H, CH507-9B2.9, NEDD8, TALDO1, COX6B1, COXFA4, SLC25A19, SYPL1, XAB2,
LIN37, FAM86C1P, PQBP1, PNP, NDUFC2, IFT43, RP11-468E2.4, PSMB6, EIF1, ELOC, TIMM9, NELFE, RBM42, CDK7, CD2BP2, MRPS11, STX5, NAA60, EIF1AD, PTCD1, MRPS12, CCNC, LMF2, SLC35A2, ILKAP,
PBDC1, NDUFAF3, ATOX1, NFKBIE, ALKBH1, DTX2, EMC6, GSTO1, RPL36AL, CCDC71, TFIP11, SSR4, POLR2E, ZNF416, DOLK, GSTZ1, COPE, CCDC32, TSSC4, MRPL16, NSUN5, CCDC127, BAG1, DPM2, AC245100.1,
SEC61B, PEDS1, CTD-2510F5.6, RPUSD4, JTB, ZC3H3, COMMD7, ATRIP, PLGRKT, MRPL21, MED4, RNF31, RP9, COA1, MRPL28, CTD-2192J16.15, ROMO1, ARSA, TRAPPC1, MRPL20, RP11-408P14.1, MYDGF, NPC2, SNF8, BAX,
PEX16, GOSR2, WDR53, CD320, PANK4, PSMC6, DAP3, TRMT44, GPN2, LSM3, DNAJB12, CTU2, NINJ1, COX6A1, RBM22, PMPCA, ZNF222, RHOT2, SUPT4H1, TNIP2, RPUSD1, DDX39A, GAR1, SDF2, PSMB1
